Organism: Mus musculus
Source: Enrichr library MGI Mammalian Phenotype Level 4 2024
Set type: genes associated with a phenotype
Resource: http://www.informatics.jax.org/

Genes (222):
Ift54, Asf1a, Lmo2, Atp1b1, Junb, Prrc2c, Dzip1, Dync2i2, Uqcc3, Nup133, Robo2, Cecr2, Gne, Ccp110, Pgap1, Txnrd1, Jak3, Plod3, Ift46, Adgra2, Cenpa, KIAA0586, Flrt3, Vit, Mgat1,
Cux2, Mafb, Ift172, TP53BP2, Rttn, Hipk1, Zdhhc15, Ski, Sec24b, Pigq, Rad54l2, Ncstn, Ttc21b, Fgf3, Ift57, Nr6a1, Hus1, Commd9, Zic3, Crebbp, Ankmy2, Ptpn9, Raf1, Pkn2, Hipk2,
Atp1b3, Tmem70, Fuz, Kat2a, Fn1, Tmem67, Opa1, Hira, Med24, Rpgrip1l, Hand1, Jag1, Inpp5e, Dhx30, Tbc1d32, Zic2, Rad17, Pole2, Epha2, Bbs4, Sufu, Itgb1, Ndufb5, Dnmt1, Ankrd17,
Amt, Fkbp8, Tmem107, Ift122, Shh, Pgap2, Pofut1, Csk, HLA-DOA, Spint2, Ndrg3, Ddx6, Fgd5, Slc30a9, Mdh2, Ift25, Ptf1a, Arnt, Cyp26a1, Dync2li1, Tbx20, Apaf1, Nog, Jun, Sinhcaf,
Nmnat2, Cited2, Smad1, Phactr4, Pak4, Sox4, Zmym2, Foxa2, Chmp5, Lhx1, Hes1, Cfl1, Plk4, Tulp3, Qki, Ift88, Gli2, Alg10, Sfr1, Ift56, Tgds, Fhod3, Bmpr1a, Hhip, Cc2d2a,
Marcksl1, Dll1, Ift43, Plxnb2, Plpp3, Mycn, Dph1, Taf12, Mesp1, Map3k4, Stip1, Pkdcc, Sass6, Six3, Psmg1, Kif7, Deaf1, Aldh1a2, Gldc, Gpr161, Gli3, Ttbk2, Dennd1a, Mbd4, Foxp4,
Wnt3a, Afdn, Dlc1, Dctn1, Pcnp, Ubtf, THUMPD3-AS1, Col2a1, Lmx1a, Mks1, Rad51d, Dsp, Egr2, Dchs1, Gata3, Mthfd1l, Rnf111, Sfmbt2, Pdhb, Vangl2, Otx2, Nckap1, Fat4, Cdk20, Tbx6,
Tgfbr1, Disp1, Ift140, Eng, Jarid2, Sestd1, Fstl1, Cxadr, Pax3, Grhl2, Ep400, Ptpn11, Fgfr1, Got2, Glmn, Mllt10, Krit1, Stil, Vcan, Chordc1, Gata4, Apc, Grip1, Sptan1, Lbx1,
Pdgfra, Grhl3, Hibch, Epb41l5, Bmp2, Mib1, Hoxb13, Rtel1, Rab23, Rpl38, T, Brd2, Lmo4, Brap, Gnb1l, Enpp2, Adam10, Cul5, Med12, Ubc, Mab21l2, Pibf1

Set: Abnormal Neural Tube Morphology MP:0002151
